colon (part 2 of 2)
Homo sapiens, Harmonizome dataset TISSUES Text-mining Tissue Protein Expression Evidence Scores

The part of the large intestine that extends from the cecum to the rectum. (BRENDA Tissue and Enzyme Source Ontology, BTO_0000269)

Set type: tissue
Association: protein-tissue associations from automated text-mining of biomedical literature
Measurement: association by text-mining

Genes, continued:
ONECUT1, SYTL5, ABCB5, FLAD1, MMP8, RPS6KA1, EIF5A, B4GALT6, RAB11A, SSUH2, TM4SF1, CDK7, ATP5F1B, PLS3, NDUFA5, DHDH, PRKG1, ANGPT1, SLCO4A1, TNFRSF10D, TIPIN, CSN3, SIGIRR, POLI, CD1D,
TOMM34, PKP3, DHRS9, ZNF205, DSTN, DSC2, VWA2, CD164, NPTXR, CXCL16, CASP5, CASP10, ACTN4, SLC44A2, PHF12, NAGA, OPLAH, IER5L, NXPE4, PPP1R14D, DVL2, SLK, YBX3, CPA6, MIER3,
SORBS2, TAF12, FBN2, ARHGDIA, PISD, HSP90AB1, HNRNPK, NLRP9, SCGB2A1, ZNF44, SERPINB3, RIPK2, ADAMTS15, PRDX4, BLTP1, SLC52A3, RPS6, GGH, RASSF2, PLIN2, CD36, CCN2, CENPW, ASS1, MBL2,
FAM163A, SAR1A, IL17F, SLC15A2, APOA2, PAK4, MANBA, RPH3AL, NR0B2, EBF3, MIR96, MAP4K4, PRDM2, HOXB7, TNFRSF10C, RHOU, GLRX3, SRPK1, TIA1, AHCY, IL23R, TBX21, LGALS3BP, BAK1, SLC22A5,
MMP23B, HSPB1, ADAMDEC1, GLI3, KRTAP11-1, GPR162, USP28, EFNB1, CPB1, PGM1, RPS6KA5, RPTOR, PRDM5, ITGA1, MCM8, IGLV2-14, HUNK, CA8, ITPR3, CARD8, TNFSF9, PUF60, CDHR2, CDK15, LGR4,
GNA11, KIF11, ID1, GPLD1, ING5, UBE2Q1, UBE2Q2, LRRC24, FAM161B, TTYH2, STRADB, FEM1B, ING3, SPANXB1, BAG3, TRIM41, BNIP3L, ZNF703, MIR26B, FRAT1, TNNI3, MFAP3L, SP4, THSD1, XAGE1B,
CDC14B, C2orf68, GCSH, MYO18B, SAMD14, DNAJB8, GPR132, CHRDL1, SPACA5, PLAAT2, NDUFC2, RPL29, PRAG1, MT1G, TFB1M, SLC10A3, MT1F, VSIR, AFAP1L2, KIAA0753, TM7SF3, NFKBIE, BRD8, EIF3B, GAL3ST2,
TFB2M, PITRM1, IP6K3, PCBP4, SDCBP2, CAPZA1, FAM133A, HNRNPM, RGPD1, MIR27B, CBR3, MAP2K4, TP53TG3, CCNB2, RALY, KDM3A, ZDHHC1, GPR137, MARVELD3, ANAPC5, REPS1, RNF125, ODAD3, ZDHHC9, MELK,
DPY19L1, PTP4A1, MAEL, MGAT3, CDC20, RNASET2, CDK2AP1, CIAPIN1, KDM4D, DIS3, SAP30BP, MAP3K21, STXBP2, YPEL3, ARL3, H3-4, CLIC5, ISCU, UFD1, ARHGDIB, POF1B, GTSE1, BBS9, RAB22A, TENT4A,
MT1X, FRMPD2, ELMO3, RRM2, SLC5A1, ABCG1, RTEL1, PIK3R3, MLF2, SPANXA1, SPANXA2, MAT2A, IMP3, RNF26, STON1, XAGE2, MLKL, UBN1, TEX15, IPCEF1, RAB6A, HMX2, SEC23IP, SORT1, MCRS1,
MIR214, BTBD3, GADD45B, LPAR5, CMPK1, KRT24, SETD1A, CAB39, ZNF77, MS4A8, RFLNA, SLC22A8, GINS4, CLPP, SLC52A1, CHD5, SLC22A3, TRIB3, OGT, PRRG1, S100A10, TNFRSF4, HAS2, TRRAP, LPAR4,
TCFL5, ERVW-1, GSTM5, PAGE5, QTRT1, MAGEA1, GPR135, PLEKHG6, USP5, COPS5, GLDN, RBMX, NEK2, SKP2, RFC5, SATB1, TRIM29, DTYMK, E2F3, CORO2A, SPINK4, MTSS1, UPB1, BCKDHB, PCDHGC3,
CIP2A, SEMA4F, CAMK2N2, TDRD1, NKD1, PCDHG@, HHIP, ADRM1, TPGS2, ID2, ZNF304, TCIM, APOL6, NANOS1, PPP1R1C, RIN1, RAD50, LDHA, TXNDC17, TLE1, MIR186, C1GALT1C1, DEFB104A, TLCD5, KHK,
P4HB, H1-10, GNGT1, ARVCF, RABGAP1, VAT1, TPMT, PFKFB3, FARSB, SPIDR, NFE2L3, CATSPER3, UBE2H, SUFU, ST3GAL2, TNFRSF25, GRK5, NDST4, EZH2, AXL, NR2F6, PLP2, CENPF, NMBR, WNK2,
TRPC1, RFC3, MYBL2, RALBP1, RAB25, STK31, OSBPL1A, CDC16, RFC4, ST6GALNAC3, TFAP2A, SEPHS2, BTAF1, MRC2, CDR1, TPX2, ART1, MAGEB2, CCT8, GPRASP3, LRATD2, ACSM3, RPS27A, PSMA5, ACAT1,
CSNK2A1, PSMD4, STX16, TANK, TEX2, ABI1, HLA-DRB5, MED8, RHOBTB1, ZRANB1, DDX5, MAT1A, SLC39A11, PGM2L1, PON2, MAGI2, BUB1, NUP58, PIK3C3, MYEOV, RETREG1, ACO1, BTG3, IL11RA, P2RY4,
SYNJ2BP, SLC13A2, TCF12, ACACA, OMG, CLDN11, MYO9A, FAM13A, WDR76, PRAMEF10, FOXF1, MCC, TRAK1, TNFRSF19, OR1G1, NCF4, MIR15B, MYLK4, MCM3, CTPS2, SESN2, MAGEA12, ABCA2, DYNC1I2, MED19,
MPP3, GPR180, MYO6, SERTAD1, MYL12A, FOXO4, ARSA, STX1B, RD3, CD47, AKT3, GAL3ST4, BMF, GAL3ST3, DNAJC10, NLK, CT45A1, PKNOX2, UBC, SRSF3, MAPK13, ZSCAN18, SPRY2, NUBP1, NSL1,
PRPS2, BNIP2, SELENOW, KHDRBS1, CHMP2A, FGF18, GML, TRADD, NUBP2, GOLGA5, DDX6, ACKR3, PCNT, UBR2, SLC8A2, PPIL1, PCNP, RHBDF1, DEAF1, ALDH4A1, CCNY, TPTE, NECTIN4, PSMB6, AIFM2,
UBB, RNF138, EIF3CL, EME1, RPL22, CFAP74, SIGLEC11, PF4V1, GAGE1, LMO7, TBPL1, RCCD1, AFDN, ZBTB7A, AGFG1, UGGT1, NXN, SLFN11, ABCA10, IRAG2, MTO1, MARCKSL1, NPR2, HOXB9, GNAQ,
P2RY1, PA2G4, TOM1L1, SIRT6, SRSF2, TM4SF5, AAMP, PARM1, CEBPG, ANO7L1, SIGLEC7, KRT38, THEM4, MEX3D, DIXDC1, SLC28A2, TGFA, ABCA9, UCHL3, RAD54B, CDHR5, CTNNA3, PRSS30P, DCXR, SNX18,
PLEKHA7, SELENOK, RNF220, NME9, ATF1, PON3, PRSS22, USP22, TUB, PDGFRL, GBP1, TUBB6, CLEC4G, ONECUT2, CDC23, SNAI2, HADHA, DEFB103A, MZF1, HEMGN, LCP1, MIR191, KIF23, CHST7, ROR2,
CELF2, GAGE12G, GAGE12I, RECQL5, BAMBI, E2F1, ABCA6, PPM1D, FAM3B, CARD16, RPA1, EIF3C, PPIE, MIER1, HACD3, FCGR3A, POLR3D, MS4A3, AGO2, RPA2, SPHK2, TRPM8, RHOA, MTMR3, ABCA5,
KIF15, PIP4K2B, RAB11B, CA10, DEFB103B, FAM3D, CYTH2, TNFAIP3, BCAT2, FMN2, TRIM44, STMN1, EEF2, CYLD, BARD1, F2RL3, SEPTIN1, RGS4, NOB1, MRPL12, AQP9, CUX1, EFNA4, RARS2, SASH1,
MATN1, AAK1, CST5, MYO1B, SH3PXD2A, MEPE, CHSY1, TP63, RAN, RFC1, NRG4, VWA5A, FCGR1A, EXTL3, ITPRID2, PRPS1, ABCA8, VANGL2, DAZAP1, BCAR1, RHOBTB2, RRBP1, MAPK15, RAP1B, ZXDC,
KIFC1, CST1, HSD17B3, TOP1MT, HYCC1, CHSY3, USHBP1, AP3S1, SIN3A, RHOD, MIR185, ERCC3, TPD52, TMEFF1, DPYS, PSMD10, CPSF6, WFDC5, STYK1, RGS11, SLC39A14, CREB3L4, GSTZ1, VAV1, LCTL,
SUPT20H, WNT8B, ORC6, ATG14, APCDD1, OXA1L, EPS8, STS, NIT2, ZBTB16, TCF4, B4GALT1, SCIN, ACAP1, PALM2AKAP2, TAGAP, NME4, CDV3, SHC1, EFNA3, TSSK2, RPS19, FRAT2, EEF1D, RAP2A,
GPR176, VRK1, PSMB10, CANT1, TICAM1, EIF1AX, CDK20, APOA5, YWHAB, DTL, ASNS, TPRG1L, NRP1, PRKCH, BORA, CIZ1, C8G, CALCRL, SELENON, PLAA, SON, GSG1L, ATP2B1, PLA2G2F, C2,
RAB3IL1, RBM12, IDE, MGAT2, MIR346, LARGE2, IL1R1, BOP1, G3BP1, ITGB3, CCL14, RPL39, ID4, PLAC8, NNAT, ETF1, KAT2A, ACAT2, PHF14, CREB5, EIF3K, TRIM33, PHIP, AGPS, CPLX1,
PALS1, NIPSNAP3B, CLMP, GPC5, BIN3, CSAG3, CSAG2, RANGAP1, FUCA1, TEK, PRKCD, PRKD2, DOHH, GNA13, MED17, ABCA7, MATK, PRKCB, FKBP1A, DOK1, CAST, PRG1, EEF1B2, USP11, PFAS,
JUNB, REPS2, BAZ2A, CRYGD, IGLV2-8, ELOVL4, CSNK1E, BMPR2, NBL1, DSE, D2HGDH, LLGL2, TWNK, DNAH3, CNN3, CACYBP, ORAI2, PSMB3, CDX4, RIC3, BCAT1, PLA2G12B, POLR2F, KCNH6, CBX2,
ADM2, NBR1, CPLX2, TCEA1, PPID, GSTO1, KISS1, SRPRA, SOX13, MTCH1, RPS27L, HTR2B, GPAM, GPX7, MIR4315-2, MIR4315-1, PTPRE, ARHGEF7, RNF111, KISS1R, EEF1AKMT2, ANKRD11, MLPH, ESRP1, VAV2,
SERPINH1, GINS2, QRSL1, RECK, USP46, GLRA2, EGLN2, KDM1A, SCX, MPRIP, SLC25A4, EP300, TMEM147, RAB2A, MUS81, CTNND2, NCOR1, GRIN3B, RPS6KA4, RUNDC3B, CYP26C1, SMPD3, ROS1, SHF, API5,
MPEG1, CSF2RA, MSMP, TMT1B, DDX52, P2RY13, NOG, U2AF2, FTCD, CHD1L, FABP9, RNF19B, LRPAP1, DIP2B, CCM2, BMX, PFN4, NPSR1, DDX47, AIRE, PARP2, LY6G6C, KIF20B, ODF2, TMEM25,
MIR222, HDC, MIR197, ZNF143, GNL2, GRIN1, H1-5, DKKL1, CHST14, PLSCR2, CNN1, PDIA4, TLE4, MMP24, DNAJA4, EFNA1, RCC2, STIM1, USP7, UPF1, ALDOC, CFB, SAC3D1, HSPA5, TMX1,
IGHA1, THAP11, STK17A, PIK3R1, ITGAX, SV2C, NISCH, CCNH, MCOLN1, SRPX2, MARF1, RP9, GUCY2F, RAB3IP, BAGE2, RNF43, JAML, FOXJ2, NPPC, CCNC, TFE3, PFN2, DNAJC15, FSCN3, NAAA,
ALDOB, PSD, NOTCH2, FER, PFN1, URI1, POU2F1, CD8B, MAP4K1, GM2A, PDPK1, RBL2, NECTIN1, FSCN2, PLEK2, HTR1D, IRX5, XPO6, EHD2, RUVBL2, LGALS7B, YY1, LVRN, ERCC4, HMGB2,
RNF34, FBXO44, CENPV, TRPM4, MAFG, ALX4, TNFSF13, MIRLET7E, ADAMTS18, KCNK2, MED25, PAQR3, HTR6, NPVF, RANBP2, WDR83, POLR2A, DERL1, KRT4, OR10A4, E2F8, NELL2, EPS15, RFX5, TP53AIP1,
SLC7A4, WWTR1, AP1M2, GPR65, MYT1, ECRG4, BOK, PPAN, SAMD9L, SRM, LCMT2, FBXW11, AMBRA1, IL9, PIK3R4, GAS2, DENND2B, SLC6A13, GLE1, ADGRG6, TNFAIP2, DESI2, LDHB, AP2M1, EPB41L4A,
FBXL15, PTK7, TGS1, NID2, NUTM1, VCX, IK, TRPM1, SLC29A3, VCX2, TUBE1, PCOLCE, H3C7, H3C8, H3C4, H3C12, H3C11, H3C2, SMTN, IGLV1-51, KCNRG, VCX3B, PASK, CHD7, PSD2,
DOCK1, NEURL1, PLEKHO1, VCX3A, USE1, GIPC3, CDC73, TRAPPC9, CAMK1, TNFRSF17, CHPF2, RAB43, LPO, ORC5, CTSA, AHRR, KDM4C, SNPH, HELZ, PDCD2, RPL35, ADGRV1, CEACAM3, LGMN, CCL23,
RNF14, MSI2, PIGP, INSL6, H3C6, DUSP10, SERPINB8, GGA2, ZNF224, PLK2, CARM1, ULK2, FOXN1, RAB7A, USP44, GRM8, OR10K2, PLA2G12A, PSCA, BATF2, TDRD5, COL4A2, RPL3, METAP1, POLG,
CORIN, RBFOX2, MOB1A, H3C3, DDX3X, H3C10, HDAC10, ATP6V1C1, SAMD9, PHACTR3, NME3, RAET1E, CAPG, USH1C, H3C1, TLE6, PSMB4, CITED2, TBX18, ASAP1, CHST2, BTG2, ASTE1, P2RX7, SUGP1,
PARVA, MYRF, XRCC2, LRATD1, ITK, CLK4, ROBO1, SAA4, SNN, FUT8, PGK2, NCOA1, NAGPA, LCOR, RAB10, SV2A, HTR1F, LOXL3, UNC5D, FADS1, UNC5A, CASP8AP2, TRAP1, MAP3K11, ATP5F1D,
DNA2, PRG2, CYP4F22, STAM, C1QBP, OLIG1, NUDCD1, LMLN, LACTB, GPR101, RTP4, MAP9, PRSS1, DHPS, RECQL4, NOLC1, P2RY11, PPAN-P2RY11, IGHMBP2, TAX1BP3, LARS1, HOXD1, SPARC, PBX3, SUSD6,
CDC7, TNFSF12, PYGO1, PAK3, PPM1A, DIO1, TYK2, IL24, SLC25A19, EVL, SCGN, HTR1B, MTA1, CSPG5, DCTD, LOXL4, TNNT1, SNORA29, SOX21, CNRIP1, RPL4, GSPT2, SCRN1, HTR2A, BFAR,
IKZF3, GAGE12F, AIMP2, SIRT5, ADGRL4, SCO2, CCN4, LCP2, HELT, BIRC6, CLN3, XRCC3, EGOT, MTM1, SLC4A3, BRINP3, RFFL, CNR2, PTGR1, BMP5, CCL21, PRIMA1, RHBG, CLDN19, PADI4,
GMDS, LIN9, ADH7, COL12A1, NUCKS1, FAF2, ARPC5L, TFAP4, BTN2A1, EPHA8, EIF4A1, FAM120B, MMP17, ABCA3, NMT2, PLXNA1, IL26, PDHX, ERO1A, ULBP1, SMAD6, CACTIN, TSC22D3, KDM5A, OR2AG1,
PDRG1, EIF2AK4, GYPA, SEMG1, SYT6, MYLIP, DDX39A, ADRA2B, SPARCL1, LRG1, SLC3A1, GALK2, RAD9A, EPHA7, PCDHGA10, ATAD2, MRPS31, RAD18, MLANA, ZNF79, GADD45G, CORO1C, CCDC80, ADAMTSL3, EBI3,
CD163, NSD1, PCSK5, CTNNA2, SHC4, TPD52L1, GLYAT, RTKN, DDB2, RRM2B, PTPRB, NEBL, CCDC88A, NRP2, ZFP36L1, DYNLRB1, EWSR1, RPS23, KLK2, CKAP2, FLI1, FDX1, SLC22A2, PARD6A, H2AC14,
H2AC7, TUBB2A, H2AC12, CYS1, H2AJ, OPHN1, NEU4, LRRC26, MACROH2A2, CDH19, ANGPTL2, MAN1A2, ATP6AP2, HOXB6, PTGFR, H2AC17, WNT6, HBP1, H2AB1, LTBP4, H2AB2, H2AZ2, IP6K2, ADAMTS19, SNW1,
H2AC11, DUSP1, INPP1, ANGPT4, SRSF6, GRIK4, RXRB, BHMT2, HSPB8, SLC7A6, TAB1, PLA2G5, IFI35, MIR25, H2AC8, H2AC4, MEOX2, MB, EIF3F, IL27, POLD1, IFI6, CA5B, GKN1, ANKRD2,
SART3, EDIL3, CTCFL, RAMP1, DYNC1H1, DNAJB11, SLC3A2, NIN, PSMA4, PYM1, KCNC4, CYP3A7, BMP10, KIF3B, PLAC1, SCNN1D, SSTR4, SOAT1, SCRIB, RASSF5, PRP4K, IL17RE, PAK2, ABCB8, MIR217,
SLC25A20, DMAP1, CRADD, ICAM3, SDHD, PLSCR1, POLDIP3, AQP10, SQSTM1, AATF, PYGO2, ADAM9, MACROH2A1, RNF17, CCR4, RAP1GAP, ATG12, TMEM132D, RASD1, MALT1, SSR2, KCNK12, COX5B, P2RX5, CCNDBP1,
MCM2, SFPQ, NTSR2, BMP1, ALDH18A1, DGAT1, ZNF146, PEG10, SULT1C4, BIN2, IFITM2, GDA, WWP1, NIT1, WNT7B, RAP2B, ADAMTS4, ANXA10, RAB1B, VNN1, CYP4F3, OLA1, UGDH, RHCG, FBXW7,
WASHC5, HYAL3, TUFM, ARF3, MAPK4, FCER1G, MALL, HJV, TRPV2, PTP4A2, TUBB, GCLM, REV3L, RHBDD1, KLK7, PSMA1, ATP6AP1, FLVCR1, SVIL, CIB1, UCMA, LYPLA1, HSD17B10, GNS, GABBR1,
KIR3DL1, GALR2, GCNT2, PDCL, LUC7L3, TNFRSF14, POT1, CTBP2, CCNK, CSNK2A2, BACH1, MEP1B, HCFC1, PGC, PLAAT4, PIK3CB, CCAR1, ACKR5, SHROOM2, SIK1, DUSP6, IRF5, PIWIL2, RORB, TIRAP,
NPFFR1, NDP, BPHL, SLC22A6, OSTC, GPR143, MTF2, ATP2A2, MVK, CST6, IL31RA, NR4A1, BTRC, PCBP2, PDGFC, FAU, DDI2, MAP4K5, MIRLET7C, HTN3, MARS1, PDCD7, B3GNT7, CETP, RAPGEF3,
MVB12A, SAMSN1, MUC15, SRSF10, OGA, PGLYRP4, CYP4F2, ACTR2, NAA10, SERPINE2, FLCN, SOD1, AURKC, SH3RF1, PDE4B, LPCAT1, NEUROG3, CDK5RAP3, OGFR, JAM3, DCTN2, OR10T2, RBPMS, TIAM2, SLC50A1,
CDC45, RSU1, KLHL27, SACS, NNT, FDPS, AGT, ESM1, UPK3A, PMEPA1, PITX1, MIRLET7B, KLRC3, MXI1, TMEM51, INA, S1PR2, ENTPD5, CELA2A, EGLN1, SAG, NPAT, KIFAP3, MKNK1, SORD,
GNAI1, AGAP2, ANTXR2, MRPL19, SYNCRIP, DCN, CSN2, IMPDH1, VAMP3, IRAK4, PARG, CUL4A, CDC27, PPP6R2, WWOX, HSF4, LTB, PDCD5, ALDH1A3, CNOT7, PDC, SLC7A11, RPL5, SF3A1, AIMP1,
SCP2, ADAMTS2, TAF1B, ADAMTS9, MAPKAPK3, DNASE1L3, ANKS1B, PDP1, ADH4, USP2, ANAPC4, HES7, SLC6A8, HNRNPA3, CDC34, BTNL3, ATP7B, ARL17B, NBR2, PPP1R13L, ENPP3, SEL1L, EMP2, DLEC1, SLC38A1,
WNT7A, CD248, F13A1, ZNF165, TMTC1, CAMTA1, MCM7, KAT2B, DPEP1, GAB2, SOS1, SNX5, FSIP1, RB1CC1, SPI1, LSR, NECTIN2, TMSB15A, CPB2, HDAC7, NPAS2, PLCB1, FKBP1C, GABARAPL1, EIF4H,
PLK3, KLKB1, CENPE, OPRL1, CD40LG, FCER1A, ZG16B, PTGES3, SLC27A1, WTIP, APLNR, CLEC11A, BCAP29, BCL2L15, PLD2, VAMP8, LSS, ITGB3BP, MIR210, MCM10, CKAP5, L1CAM, ST8SIA4, SLC9A9, TBX5,
FBXL3, PLA2G7, HNRNPH1, MOGAT2, GAK, FKBP1B, BRD7, ACVR2B, PODXL, BDKRB1, DSC3, BMAL2, AGGF1, ENGASE, NOP56, ADAMTS17, SERPINF2, RLN2, ADH1A, TAS1R3, CSHL1, TRIB2, VILL, THRSP, PRKCI,
NTN4, ATP1A4, SGO2, BBOX1, VPREB1, NUPR1, LMO3, SERPING1, UTS2R, CLSPN, RACK1, MADD, ITPR2, BTG4, SLC10A1, HOXA5, H2BC26, H2BC18, RPS15A, HELLS, PALB2, PROKR2, HNRNPDL, MEFV, NAPRT,
H2BC9, PAPPA2, LINC00207, FGF16, H2BC5, EEF2K, BMPR1B, AKAP13, STEAP2, CALCB, ADCY6, HVCN1, POFUT1, IL21, COX5A, IGHG2, MAEA, FUT7, KLHL21, SMPD2, ATOX1, H2BC1, SOX4, PTGIR, APOM,
DLST, PCDH17, EIF4G1, KIFBP, RNF139, KDM2A, C1R, RTN4R, EPM2AIP1, CBX7, LRRFIP1, SHD, ST13, FJX1, GJC2, MMP26, XCR1, ANXA13, PLA2G2D, TBXA2R, ITIH5, ECI1, ADORA3, NBPF8, SESN3,
WSB2, PRKD1, CDT1, SPTAN1, XIRP1, WRNIP1, SPRR2A, CNDP2, ITPKC, GIT1, ORAI1, PDE4D, KRT13, CLOCK, RAD21, BDNF, ATF7, VASP, PVR, DBI, ARPC2, ARHGEF28, SERPINA1, PSMA7, WNT8A,
E2F7, DEK, CLCN4, UNC13D, ERN1, ADK, SLC25A18, H2BC7, H2BC4, FBXO42, ECE2, ADH1B, ARAF, CD99, NTRK3, SEMA3F, NFYA, TXNRD3, TSN, AKAP8L, RAB21, PPT1, SLC49A4, WNT10B, RPL27,
ABCF2, F5, PLPP3, PNN, TAGLN2, PPCS, CLCN2, TFAM, PTPRA, BCLAF1, HTR1E, HNRNPC, WASF3, SLC6A19, NAMPT, ARPC5, CYP27A1, STK17B, KCNQ5, HES1, UBE2D2, MYCN, WDR81, UTS2, MFF,
MFN2
